Set: blastodisc
Species: Danio rerio
Database: FishEnrichr library Anatomy GeneRIF
Set type: genes linked to the term through PubMed papers that mention both

Genes (13):
aurkb, ctnnb1, dnd1, esr2a, fyna, gpx4a, gpx4b, mid1ip1l, myo1b, myo1cb, net1, nr3c1, wnt8a
